microRNA set: Scrib-APC-beta-catenin complex (GO:0034750)
Species: Mus musculus
Database: miEAA, GO Annotations indirect mature

microRNAs (12):
mmu-miR-143-5p, mmu-miR-185-5p, mmu-miR-200a-3p, mmu-miR-203-5p, mmu-miR-26a-5p, mmu-miR-30e-5p, mmu-miR-324-3p, mmu-miR-425-5p, mmu-miR-434-3p, mmu-miR-680, mmu-miR-690, mmu-miR-9-5p
